GO term: protein methylthiotransferase activity
Species: Escherichia coli K-12
Database: Gene Ontology annotations
Description: Catalysis of the reaction: 2 S-adenosyl-L-methionine + a [ribosomal protein S12] L-aspartate89 + a sulfurated [sulfur carrier] + a reduced electron acceptor = S-adenosyl-L-homocysteine + L-methionine + 5'-deoxyadenosine + 2 H+ + a [ribosomal protein S12] 3-methylthio-L-aspartate89 + an unsulfurated [sulfur carrier] + an oxidized electron acceptor.
Identifier: GO:0103039
Parent terms: is a methylthiotransferase activity; is a catalytic activity, acting on a protein
Aspect: molecular function
Evidence codes: IEA electronic annotation

Genes annotated directly (1):
- rimO (ribosomal protein S12 methylthiotransferase RimO): enables, IEA
